Organism: Homo sapiens
Source: BloodGen3 blood transcription modules
Method: co-expression across 16 blood transcriptome conditions

Genes (29):
BET1, LRR1, VPS54, UBE2E3, CCDC146, LOC727726, SPRTN, SEPHS1, H4C12, PTP4A1, DEF8, PDE4D, VPS37A, KLHL20, ITGAV, TRAPPC13, PLEKHA3, CCDC112, MANEA, CKAP2, SEH1L, C22orf39, NUDT9, NKAP, KLHL7,
TMEM106B, F2R, CRNKL1, USP21

Module: M15.45 Platelet
Module aggregate: A6
